# 22RV1

Organism: Homo sapiens
Source: Harmonizome dataset DepMap CRISPR Gene Dependency
Set type: cell line
Association: gene-cell line associations by sensitivity of cell line to gene knockdown
Measurement: relative cell proliferation

cell line derived from Prostate Carcinoma Tumour (Cell Model Passports, SIDM00499)

Genes (1613):
ELAVL2 TNFRSF10B AR SPINK1 ZFYVE21 BNIP3L BIN3 ADCK1 ZNF410 PRELID3A ITIH2 CRBN ODAM RELN KLRC1 GPR34 OPCML SLITRK3 ADAM7 SNX9 B4GALT6 DPYSL2 PMAIP1 ADIG AKR1C3
KRTAP12-1 HHIP ARAP3 ZBTB10 GPRC5A ZSWIM2 ANO10 XKR6 PARP4 TMEM71 CLEC12A C8orf74 HMBOX1 BEX5 MSR1 ANKRD16 ZNF235 ACSS3 CEP128 ARSF H4C8 DECR2 CRADD NQO2 ADAMTS18
B4GALNT3 MAP1LC3C ASCL3 RAP2B CELF4 NKAIN2 FOXJ2 PRSS16 FXYD6 KCNT2 EDEM1 C4orf17 ARSJ GADD45G BPIFB6 SULT1C3 PHPT1 NR3C2 ZNF341 PARVG CPA1 CNTN6 NOX5 EDEM3 PRAG1
C1orf115 TLL2 CARF ZC2HC1C ADGRF1 C21orf58 RPL39L HHATL GNS SOSTDC1 MAP3K7CL ENPP3 DPYSL5 CD36 MPDZ ADAMTS17 GLOD4 THPO ACRBP WASF1 POLI FCER1A ADH6 PDE3B USP26
ARL5B IMPA1 METTL21A SNX19 CTXN3 INAFM1 POPDC3 IRF3 ZCCHC14 DGKI AFAP1 KIAA1217 KIF13B PARM1 LHB GPATCH3 CATSPERH BMPR2 PMEL IQSEC2 REEP4 CLRN3 BLVRB DNAJA2 RPH3AL
STRA8 CHD2 PNPLA3 CCL20 CCNO CHST9 GALNT18 MLC1 LYG2 PCDHB10 ZNF485 NMNAT3 PIGR CYP17A1 UBXN2B INSR NPAS3 TRPV5 FBXO2 SLC11A1 HR SNED1 RGSL1 ERCC6L2 PDE4D
SLC17A8 MOGAT1 ANKIB1 EXOG APOBEC3A LY6G5B LIPA KCND2 VWA2 SCAMP4 LPP NPSR1 SFN KIF2B KLRC4 PIM3 ZNF408 INF2 PKIA SMIM15 ZSCAN4 COX6B2 NKD1 QTRT2 EDNRB
FAM227B LVRN IFIT2 WFS1 KCTD8 GBX2 UBE2D1 COL11A2 CALD1 HPS5 OLR1 ATP12A TNP1 AXDND1 TTBK2 MUL1 ANKRD13C EDN1 LAMB3 TBC1D4 COL6A3 PDLIM5 TNFRSF13C STAB2 ATP6V1G3
PDCL2 TMEM170A CCNP CLK4 TJAP1 KCNK13 DYNLT3 PXDC1 CDYL2 FAM161A GUCY2F FXYD1 DAPK2 PEBP4 GLT8D1 TMEM171 PLP1 DUSP23 CCR7 TTPA RASSF2 USP25 PRICKLE1 TAF9 LCOR
FGF12 FRMPD4 LRIG3 ZNF592 NR2F6 LRBA POLM LAT RAI14 CCNE2 NELL1 PKD2 TUFT1 NKAIN4 KRTAP8-1 EYA3 FAM177A1 SLC18A2 PRG4 DRC1 GNAI1 ADCY1 DTD2 TTC16 HBB
BSCL2 ARHGAP26 GPR85 GPRASP1 NT5DC1 UBP1 SUMO1 PPIC CD86 APIP ELL2 LRRC26 PLEKHF2 EHD3 LRRC74A PRLR MEST PLCL2 GNGT2 LATS1 SCYL3 ACR RAMP3 NOL3 VWF
OAZ1 BTN3A1 PTPRM PCDH9 GNG8 SNX6 IGFBP3 ECH1 NFIX IL17C ESR2 MT3 DRC8 C18orf63 ALAS2 SCUBE1 POM121L12 TPO ANKRD62 PGGHG CCDC85C ARHGAP30 GPR12 FAM186A MORC2
HOXB5 SYNGR3 CD5L CIROZ CAPS2 MAP2K6 SMAD4 PACSIN1 NOD1 CEP290 ABHD10 QSOX1 ZNF648 PUSL1 ALPG SLC44A4 TNFSF9 AIMP2 DSG1 TBX3 CRLF3 UNCX KLRC2 VWDE ZNF644
ISG20 RD3L NPAP1 TMEM250 SFTPB PTGER4 RAB5A GSR KLHL1 OSBPL10 ZNF800 MTHFR KISS1R APBA2 RNASE4 FCGR2B DDO TGFB3 THBS3 CCL27 SGK2 MIP OLFML2B ZC3HAV1 AMBN
MIPOL1 ALDH7A1 DAPK1 APOC4 KAZN FNDC9 CHCHD10 SAXO5 ADAM12 ZFP36 NF1 GSAP EPM2AIP1 SLC5A2 OSER1 ADCY6 PDC ASIC5 SHANK1 ADAM19 NEURL2 TSPAN19 TCTA HDAC5 CAMKK1
RNF11 CACNA1E LACRT ZNF784 CD37 ZDHHC2 NOVA1 PI4K2A RNASE6 FRZB TBX19 SLC16A7 ANP32A DZIP3 LDLRAD4 NRP2 VIM EHD4 UVSSA ATP11A MAPKAPK5 C1orf52 TIGD4 SMAD7 GPATCH11
TICAM2 GPR84 TRIM10 FSTL1 RBPMS CDK5R2 HNRNPDL CCDC126 MPZ TMEM267 TIPE1 RECQL SLC12A9 KCNMB4 SLITRK5 PRAF2 MBOAT1 NECTIN1 TCHP KRTAP11-1 MYSM1 FLAD1 CLIC3 NRTN SEMA6B
CDKN2B PCMTD1 FFAR4 PANX3 S100A5 GPX5 ARL9 TFAP2A GIT1 EID1 CCDC85A GABRB1 ANP32D SRRM4 PLEKHA3 PLB1 CEP63 LRCH4 SMARCAD1 FSIP1 EMP1 ORMDL1 FOS GCAT ITSN1
LRRC27 CHRNE TUBB2A SAMTOR CSGALNACT1 PABPC4 FOXA1 MIEF1 SLC60A2 RHBDD1 SLC19A2 ITPR3 MXRA8 AMOT PTRHD1 AKR1D1 SYNE1 KRTAP19-5 PIK3C2A ARID1B GPM6B SECTM1 HNRNPLL SYNDIG1 NUDT8
ANP32B NOTUM SLC25A15 SLC24A5 SMYD4 TPP2 HBP1 TMEM132A SMTN HOXC13 DAB2 APOLD1 CAPRIN2 ATP1A3 MAPK8IP1 GNA15 BCL2L15 DPY19L4 FABP6 C22orf15 SLC35D3 RPS6KA1 ZFYVE9 AQP1 C1orf56
CEP350 LEFTY2 C2CD3 PSG3 NT5DC2 TNFRSF21 CALB2 PRR12 IQCK CCSER1 ZNF212 OMP BTRC CCL26 PHOSPHO2 ZNF576 WDR11 TMEM52B RABL2B TACC1 MYO1G ZFHX2 TMED3 AEBP2 DENND5A
LCN9 FBLN2 TMEM92 HOXC12 LYPLA1 TRHDE VIPAS39 DPP7 PLPPR3 RLIG1 TTC9B AMZ2 PCCA SLC30A10 CAMSAP2 C9orf40 ELOVL4 CNTN1 CCDC38 ANTXRL KHDRBS3 SLC5A12 SCARF1 PCDHB6 RGMB
PHYKPL PIGN KRT40 IER5L ASB1 SACK1D RPL22L1 CCDC179 MAZ TMTC1 KLHL42 FBXL2 RCBTB2 MGMT DENND2D GNB2 PDGFD WRN FAM171B KRTAP20-1 KCNJ1 ADAMTSL5 TEKT4 C19orf73 IGSF21
BAG3 CFAP69 TPCN2 CLDN1 IRF2BP1 ST3GAL1 SHLD1 ARID5A TWSG1 LIX1L SERPINA10 CASP7 FZD8 VSTM2B HTATIP2 GAREM1 ACSM1 SAMD13 MTTP ZNF692 SOX4 LIAT1 HOXA6 MMRN1 CYREN
SPATA24 PRPH GPRC5B CRACD VDR TRMT9B DCAF11 ARHGAP31 PRKD1 FGF17 ZC3H15 PCDHGB1 TOR3A NBR1 ZBTB39 DDI1 NT5C3A THUMPD1 AQP4 LPIN2 THAP9 FLNC KHK FAM171A2 CITED2
SLC16A4 TCF25 IKBIP TMT1A RDH10 GFRA2 TRAPPC3L RFPL1 RIT1 GSC PRKD2 KIF1A IL4I1 TMEM266 H2AP IRX5 EBPL SCT TYMP IFI27L1 HECTD3 ASB6 RBKS TBC1D2 HOXA9
CACHD1 EFNA3 CD300C CXCR2 ARL15 RILPL1 KIF24 NLRP4 DNM3 TAMALIN ZNF668 ARHGEF17 ILKAP CD163 RPE65 TMEM238 GP6 ALKAL1 CHSY3 TSPAN14 EBLN1 GPER1 COX7B2 DDIT3 ITGBL1
BMPR1B MTUS1 POSTN GABRQ CPLANE2 BTBD7 INSL5 CABLES1 LYG1 MPHOSPH8 ZNF239 GUSB TMEM35B OTUD1 OSBPL5 FAM222B LCN8 SGSM1 SAMD10 DVL1 SNX18 KRT3 SLC35F5 CFAP45 NEK8
DENND6B LMO4 MYL1 EGFL7 ESRP2 FAM149B1 PIGY LTC4S SLC26A4 STXBP2 MUC21 IL17D PAPPA2 ZBTB25 ERAP2 CAMK2N2 ZBTB40 ASXL3 LANCL1 CDYL NUAK2 ARR3 FUT4 MAPK8IP3 WFDC6
PEAR1 TUBA4A RNF135 GPR152 CDH7 DCC SNORC SUSD3 SLC26A2 PARK7 MYBPH PARP15 HPDL COL13A1 TSPAN1 SLC6A20 RAD50 CRISP2 PRMT8 UNC5B NOXO1 RDM1 ARTN LPAR5 CD84
ZNF789 SGK1 GNG4 TAS2R30 BMP3 ALKBH6 PCDHB8 CHDH ATXN2 RAP1GDS1 SAC3D1 WNT6 NCKIPSD CHRNA5 STARD13 WFDC2 CYTH2 IL13RA1 POU3F4 CNGA2 GRIN1 PCDHGA12 RBM3 SLC49A4 SMARCA2
HELZ2 HDAC10 ENC1 LRRTM1 TNFRSF10C PTPN6 KIAA0586 XDH ZNF791 CHRNA3 TUBA3C RSRC1 VTN GRPR RGCC CRYL1 SORCS2 CHRM4 SHROOM2 CCDC47 TMOD1 SMAD6 PHLPP2 FBXL15 PDYN
SHCBP1 SPRED2 OSBPL2 BAIAP3 SLC38A8 LCK MFSD6 ABRAXAS1 SH2B1 POC5 ERF PPP1R3B AMPD3 CPA6 ADRA1B VMAC TLR10 HOXB13 RMND5B PLPP2 COL11A1 TTC38 RAB11FIP5 CFI PAK1
MBLAC1 CRIM1 ZNF446 MRPL42 TMEM14B LOXL3 PDE8B NEIL2 CREB1 PGAP6 CREG1 EFCAB12 IGFBPL1 FANCL RNF175 FCRLB DCUN1D5 ITGA4 CGNL1 CTXN1 PKNOX1 HTR3A MAP10 NPR1 IQGAP3
ODF1 UNC13A SH3BGRL2 FAM216B NDST3 PCP4 RND3 XPNPEP2 SCN2B NGFR MYEOV MLN SREK1IP1 ACRV1 MAMSTR PAQR6 RILP NXNL2 CHST2 CDC42BPA DENND4B GSDMB MID1 CCNDBP1 NAA38
IER2 MTF2 CLN8 DUSP16 PDZD7 MECP2 PHF1 CD160 SOBP C10orf88 CBLC DEDD2 ZFP62 MAFK SELE ZBTB20 FBLN7 PSPC1 PGAP1 GAREM2 CRLF1 PIR HEPHL1 H4C3 LMTK1
CCDC83 RBL2 TOMM40L ST6GALNAC5 HS1BP3 SLCO1A2 CPT1A PXDNL CH25H PCDH10 KLC3 PLCD4 PHF20 TMEM175 C2orf68 PCDHGB2 NUP210 NKAPL UPK2 HDC PSD2 NUDCD2 SOWAHD PRELID2 LDHD
SUSD1 RBM6 ZNF503 KLHDC3 RIT2 NDUFAF6 ADGRB2 RSRC2 AFAP1L2 BRIP1 RFX8 PHF3 ZNF665 APCDD1 PRR27 KRTAP22-1 ABCB1 MYH6 CYLC2 NLRP1 PANK3 UTRN GJD2 NFIB KCNH4
PSG8 SLC8A2 OTUB1 MEGF11 NR2F1 P2RY11 TPGS1 ALG10 TNFAIP8 SYPL1 MXD4 ATAD1 ADH5 ZBTB42 GPR75 RBFOX1 INIP WDR38 BLK TMEM248 PARP1 SAG NFAT5 WDR76 CHRNA9
EXPH5 TMEM178B STARD9 CLDN2 SCML4 COL3A1 SOX7 MYO5C MEX3B MAMDC4 ARMC10 PLCH2 FIGLA KDM4E BMP4 CDCA2 PPP1R12C NEFH LRRK2 UQCC5 S100A16 IFT54 OSR1 TIMP2 VAT1L
OTULINL AMBRA1 CELA1 TRPC7 ZNF786 TENT5D SUSD2 ARPC1B ALDH9A1 IGSF11 CHADL SGCZ SLC22A1 CCKAR DNAJC30 C1orf122 ROS1 PGRMC1 MAP3K6 NIPSNAP3B PDIA2 ARNT2 CLK3 TMEM243 MINAR2
COLGALT2 MEAK7 LRTM1 ZNF853 SPEG ERBB4 SERPINE3 SLC66A3 TXNDC2 METTL26 GJB3 COL5A3 IGFL3 KIF21A HEG1 GABRG3 PIM1 FSCN3 COL20A1 TMEM35A GPX1 BMAL1 ATP5MC2 POF1B TMCO4
DTNB PPP1R16B FSD1L TOPORS LOX MKRN1 STX16 PPP6R1 ANXA4 C1orf216 CYLC1 KLHDC7A HECW1 CALY WWP1 DRC11 NPY1R ELFN2 SLC52A3 CCDC9B CRYBG1 MYOZ2 ITM2B PTGER1 HAGHL
GBGT1 GOSR1 CACUL1 FGF8 SAXO1 CCER1 PRRC2C NT5C1B SSX3 RCOR2 MTFR2 THUMPD3 MKKS PTGER3 SLC39A4 C1orf159 SERINC4 MAP3K21 RORC SMARCA1 TRIM46 H4C2 FOXO1 DRAM1 ATP6V0A4
BLMH HSD17B4 NOTO BNIP3 GALNT10 PLEKHG2 ANKRD22 IRS4 LMBR1L STK38L L3MBTL3 CRYAA YIF1A C21orf91 TMEM198 WNT8A APOB ZFAND4 KRTAP9-6 BMP5 TXNDC16 TIGD7 ELOA CCDC182 SCNN1D
DBNL KCNJ9 MAST2 SRSF9 AKAP9 TRIM56 ZFR PLEKHA5 ESM1 AGAP2 MAPKAPK2 CRELD2 COL5A1 MDM4 KLHDC2 INS H2AC21 BRD7 LIN28A GCM1 CNTF GRM7 HYLS1 CCNB1IP1 APC2
NAA30 AMPH CLEC4E STEAP1B UBE2J2 PATE4 SULT2B1 MAPK11 FAM234A CACNA1C SLC18A3 GRM2 TEX2 FCHSD2 C1QTNF5 CPOX RAD23B CPE CPT2 STK25 TRIM60 C4orf46 P2RX7 TMEM204 ATP5IF1
FKBP7 ZNF483 NFATC2IP ZNF224 CYP4X1 TRIM28 MUCL3 WDR90 BEX3 S1PR3 SKIL GJB4 SLC22A25 ZFYVE27 RAB29 ST8SIA2 TTC21A OSTF1 ADRB1 CACNA1I EIF4ENIF1 DYTN PDCD4 HSPG2 LGALS16
TMEM217 TMEM202 SYBU PPP3R2 KRT31 TRPV3 KRT36 LNX2 INPP4A HOATZ ADGRF5 FDXACB1 ZBTB9 CPNE9 UBE2Q1 ZSCAN23 ODAD1 CEBPD LALBA LRRFIP1 UGT2B28 LYPD5 CCDC127 KRTAP19-4 DHRS13
HK3 C11orf16 C8orf58 PVR DEPDC4 FNDC3A GRB7 GPATCH2L DUSP2 KRTAP21-2 TRAPPC6A LRRC2 GARIN4 UGT1A10 GDPD3 SELENOT APOH IL17F TMEM43 LAMA5 COL15A1 SMARCD1 CEP295 DCAKD PILRA
TSPAN32 GADL1 SEC16B CNR1 SARAF UGT2B11 PPM1G TMPRSS2 EHD1 FXYD5 OGFRL1 TLCD3A HIGD2A ACTR1B PPM1D KLHL24 TMEM95 C3orf70 GLYCTK TIMM17A AKAP11 FHOD3 WIPI1 PTGDS MIEF2
SPPL2A ZNF300 ABLIM3 HUNK TRIM50 CTNNBIP1 CSHL1 TGM4 COIL URGCP GIP CLINT1 TMEM229A CADM4 CXXC4 RAP2A BDNF TRIM9 RASL10A SMIM21 OSBPL1A RGN PRRT3 CASP6 EPHA4
HSF5 STX7 SEC24D SLC33A1 CCDC177 CCDC17 CFAP299 TASOR2 CNP SYNGR2 NAGS HOXB8 ACP2 CNPY1 MTMR4 CRACDL CCNY LRRC30 IL6 DFFB TCHH H3-4 CAMTA2 LPCAT3 TXK
GRXCR2 ZNF385B CATSPERB RNH1 UGDH ZNF821 PPP1R21 RAB17 SMDT1 MCOLN2 CHPF DCDC1 METTL15 STAT4 FAM194C NLRP2 GUCD1 TMEM74 DUXA AAMDC ARRDC3 PDE12 CRCT1 CREB5 SEL1L
ERICH6B TAC1 LONRF2 GDAP2 GJD3 LMOD3 EMC9 UBE2E3 MPLKIP PTPRZ1 SPEF2 TATDN2 ENSA TRMT2A ZNF630 OCA2 CDCA4 SPOP RAB19 DSTN EFNA2 ABTB2 RBP3 ZNF672 TMEM170B
SCAF11 STRADB CDK2AP2 CD72 CDKL3 PFN3 RHCE PTOV1 MINPP1 SLC25A38 SPMIP9 FBLN5 HSD17B13 YWHAG C1QTNF8 DHX57 AMER2 SLC6A12 SPRY2 PHF21B JMJD8 MDGA1 ATP1B1 ANKRD34B KCNRG
GIMAP5 EPHA2 RAD52 HRC FRMD5 GIGYF2 DEFB127 PCDHGA2 SLC6A7 MMP9 FNDC8 PCDHGC3 HTR2A PROZ TOMM7 PCDHGC5 CARD14 TES KRT25 ETV5 UGT1A4 GRIN3B ARF3 TNFRSF10A KRT75
DACT2 FAM171A1 KDR MAPK13 BCLAF3 HOXA13 ZIC1 TMEM216 MNDA MCTP1 WAPL ZZEF1 IKZF5 RENBP GLTP PDS5A TRIM25 TLCD1 HNRNPA2B1 ZNF501 SCLT1 CEP164 CHCHD3 DDX39A ADM5
RNF224 HDGFL2 SP1 ECT2L TMX1 WDPCP SPINK13 FANCD2 MFF HDGFL1 SAFB GABARAPL2 PADI3 CSF1R B3GALT4 RPGR MAFF PSTPIP2 PABPC5 THY1 CCDC181 DGCR6 CTSH GPR141 KCNV2
SLC7A8 NPHS2 TRIM13 PTK2B UBR1 PKHD1 JPH4 AGRP ERC1 NIM1K GK2 CERK KRTAP10-5 FOXB2 LRRC18 GID8 GPHA2 RAB9B TGFB2 GIMAP1 VANGL2 GGTLC1 HRK CAMTA1 GLIPR1L1
UBAP2 CNTRL GPR156 SLC25A5 TMED7 GAD2 PKNOX2 APBA1 NPY2R TAF4 CCL19 NPY5R ABCA5 GADD45GIP1 MRM3 APPL2 TDRD9 HDIP1 KDM5C RALGAPA2 SDK2 ZSCAN20 MBOAT2 BRI3BP NLK
LIG1 CR1L MYO18B ZBED4 TAB3 LKAAEAR1 ORM2 CXCL17 IL10RA LCE4A ZACN IL17RD PLPPR4 A4GNT AMACR LY96 RABL3 SNCA TMEM98 FBXW4 GPR21 FAM193B MARVELD3 ITPKC CEP70
COQ5 SHB ZNF382 TEX35 EIF3K CSN2 MLYCD EGR3 RANBP3L IL11RA CCDC62 THAP4 LBP PODXL BNIPL DYRK2 MMP17 ZSCAN18 ZNF747 MBD3L1 CUBN MTX1 PIGG FKBP10 LBX2
SLIRP CHRD SHPK VTI1B XYLT1 B3GNT7 FAM78B MAP7D2 ATG4A KCNJ6 CLEC4D BRCC3 NKIRAS1 WDR53 IL9R APH1A ELL3 NMRAL1 CYP2U1 HADH MFNG RHBDF1 FGFBP3 TMED8 VIP
TOX4 TPBG TNPO2 STK3 MAP1A CHRNG H3C11 B4GALT7 HMX3 COA8 HTRA1 CCT8L2 KLHL11

Link: https://depmap.org/portal/cell_line/ACH-000956
